response to anticoagulant
Homo sapiens, Enrichr library DisGeNET

Set type: genes associated with a disease
Resource: https://www.disgenet.org

Genes (20):
- RNF40 (ring finger protein 40)
- CYP4F2 (cytochrome P450 family 4 subfamily F member 2)
- FUS (FUS DNA/RNA binding protein)
- SRCAP (Snf2 related CREBBP activator protein)
- CYP2C9 (cytochrome P450 family 2 subfamily C member 9)
- SETD1A (SET domain containing 1A, histone lysine methyltransferase)
- KAT8 (lysine acetyltransferase 8)
- BCKDK (branched chain keto acid dehydrogenase kinase)
- ITGAM (integrin subunit alpha M)
- FBXL19 (F-box and leucine rich repeat protein 19)
- CYP2C8 (cytochrome P450 family 2 subfamily C member 8)
- CYP2C18 (cytochrome P450 family 2 subfamily C member 18)
- PRR14 (proline rich 14)
- BCL7C (BAF chromatin remodeling complex subunit BCL7C)
- MIR762HG (MIR762 host gene)
- CACNA1C (calcium voltage-gated channel subunit alpha1 C)
- ITGAL (integrin subunit alpha L)
- CYP2C19 (cytochrome P450 family 2 subfamily C member 19)
- STX4 (syntaxin 4)
- STX1B (syntaxin 1B)
